# Solute carrier family 15 (SLC15)

Organism: Homo sapiens
Source: HGNC gene groups

References: PMID:23506874.

Members (5):
- SLC15A1 (solute carrier family 15 member 1)
- SLC15A5 (solute carrier family 15 member 5)
- SLC15A4 (solute carrier family 15 member 4)
- SLC15A3 (solute carrier family 15 member 3)
- SLC15A2 (solute carrier family 15 member 2)

Identifier: HGNC group 2167
Parent terms: subgroup of Solute carrier families (SLC)
